Organism: Mus musculus
Source: miEAA, NPInter mature

microRNAs (14):
- mmu-miR-1193-3p
- mmu-miR-144-3p
- mmu-miR-186-3p
- mmu-miR-187-3p
- mmu-miR-1898
- mmu-miR-199a-3p
- mmu-miR-199b-3p
- mmu-miR-218-1-3p
- mmu-miR-338-3p
- mmu-miR-346-5p
- mmu-miR-381-3p
- mmu-miR-493-3p
- mmu-miR-539-3p
- mmu-miR-669f-3p

microRNA set: Slk
